Transcription factor: Prop1 (paired like homeodomain factor 1)
Species: Mus musculus
Database: TFLink, small- and large-scale evidence

Targets (590):
1810010H24Rik, 4833439L19Rik, 4921508M14Rik, 4921513I03Rik, A730049H05Rik, Abraxas1, Abtb3, Acaa1a, Acmsd, Actn4, Adgrl2, Adra1b, Aff4, Afg3l1, Afmid, Aftph, Ahcyl2, AI987944, Akap17b, Aknad1, Akr1a1, Akr1c14, Alkbh5, Anapc5, Ankrd10,
Ankrd40, Aox4, Apc, Apon, Arcn1, Arf4, Arhgap1, Arhgap11a, Arhgap4, Arl1, Arl2bp, Arsk, Asb3, Asb4, Asxl2, Atf6, Atp13a4, Atp2a2, Atp5f1b, Atp5f1d, Atp5po, Atp6v0a1, Atp6v1c1, Atp8a1, Azi2,
Baalc, Baz2b, Bcar3, Bcl6, Bet1, Bhlhe22, Birc6, Blmh, Bnc2, Bod1, Bola2, Bpnt1, Brd4, Btbd3, C1d, Calm1, Calm2, Calm3, Capns1, Cbarp, Ccdc102a, Ccdc162, Ccdc80, Ccng2, Ccni,
Ccz1, Cdc16, Cdc7, Cdk2ap1, Cdk5, Cdkn2c, Cep126, Cflar, Chd2, Chrna1, Chrna9, Cipc, Clasp1, Clcn3, Clspn, Clvs2, Cnksr3, Cnot12, Cnot3, Cnot6l, Cnpy2, Col4a5, Col4a6, Commd1, Cops3,
Coq3, Coq6, Cox7a1, Cp, Cpeb3, Cpn1, Crebzf, Crem, Cryz, Csgalnact2, Csmd3, Ctdspl2, Ctnnd1, Ctr9, Cuedc1, Cul5, Cwf19l2, Cxxc1, Cyp51, Cyth3, D3Ertd751e, Dbf4, Dbi, Dcun1d4, Ddx19a,
Dennd11, Depdc5, Derl1, Dhx34, Dio2, Dipk1a, Dlx2, Dnai2, Dnaja1, Dnajb4, Dnajc13, Dusp16, Dync2i1, Eaf2, Echs1, Edn1, Eef1akmt1, Efcab7, Eif2b2, Elapor2, Elk1, Elmo1, Emilin1, Enho, Enthd1,
Eomes, Epc1, Epha7, Ercc4, Etl4, Fabp4, Fam107b, Fam110b, Fam13b, Fam185a, Fam234b, Fbxw17, Fcsk, Fgd4, Fgf7, Fgf9, Fggy, Fgl1, Fis1, Fkbp8, Flcn, Fmc1, Fmo1, Fmo2, Fnbp4,
Fndc7, Fntb, Folr1, Fpgs, Fryl, Fshb, Fuca1, Fus, Fut10, Fzd2, Gabpb1, Gadd45gip1, Gatad1, Gckr, Gcn1, Gdf5, Gemin5, Gga1, Gm10717, Gm10719, Gm10720, Gm10974, Gm21738, Gm27029, Gnai3,
Gnb1, Golgb1, Gpkow, Gpr19, Greb1l, Gss, Gstcd, Gtf3a, Gtf3c6, H2bc4, H3c2, H4c1, H6pd, Has2, Hdac9, Hdlbp, Hexim2, Hip1, Hjurp, Hmga1, Hmgxb4, Hnrnpd, Hnrnph3, Hoxc6, Hp1bp3,
Hsd17b12, Hsd17b7, Hspa13, Hypk, Iars1, Idh1, Ifi203, Ifi47, Ift56, Ift57, Ift70a1, Igf2r, Il6, Ilf2, Immt, Inpp1, Ip6k2, Irak1bp1, Itga6, Itga9, Itgav, Jarid2, Kat2b, Kdsr, Kif20b,
Klhl12, Knl1, Kntc1, Kxd1, Ldha, Leng8, Lipt1, Lmbrd1, Lmnb1, Lpar1, Lrig1, Lrrfip2, Lsg1, Lsm2, Map2k5, Map3k7cl, Marchf8, Marcks, Mbnl1, Mc4r, Med18, Med24, Med25, Med6, Mef2c,
Mettl26, Mfap3l, Mfsd2a, Mia2, Mid1, Milr1, Misfa, Mndal, Mocs2, Mon1b, Morf4l2, Mosmo, Mpp4, Mrfap1, Mrnip, Mro, Mrpl14, Mrps31, Mrps6, Msl2, Mtif3, Mtmr9, Mtnd5, Mttp, Myadml2,
Mycbp, Myd88, Myo1c, Myo7a, Naa10, Naaa, Nbdy, Ncam1, Nckap5, Ncoa4, Ndufs7, Nectin3, Nek7, Nek9, Nfatc3, Nfic, Nfu1, Niban1, Nicn1, Nifk, Nmnat2, Nmnat3, Notch2, Npepps, Npr1,
Nras, Nrep, Nt5dc2, Nt5m, Nucks1, Nufip2, Nup54, Nus1, Nxf1, Obi1, Odf2l, Oga, Ogdh, Oit3, Omd, Onecut2, Opn3, Orc2, Osgin2, Otud4, Otx1, P3h2, Pacrgl, Paip2, Palld,
Pan2, Paxip1, Pcdhgc3, Pcm1, Pde4a, Pde4b, Pde7b, Pdha1, Pdia3, Pecam1, Pelo, Pfkfb3, Pgap2, Phf12, Phf19, Phldb1, Pisd, Pja1, Pkig, Pkn2, Poc5, Pole3, Popdc2, Pou1f1, Ppp1r9b,
Ppp6r3, Prdm9, Prdx2, Preb, Prickle1, Prkg2, Prkrip1, Prpf4b, Ptch2, Ptges3l, Ptgr2, Ptgs2, Qars1, R3hdm1, Rab8b, Rabgef1, Rad51b, Ranbp9, Rapgef2, Rcan2, Rcor1, Rdh11, Rdh5, Rdm1, Riok3,
Rmnd1, Rmp64, Rnf128, Rnf217, Rph3al, Rpl5, Rps27l, Rps3a1, Rps4x, Rps5, Rptor, Rrm1, Rsrc1, Rsrc2, Rsrp1, Rtl8b, Rubcn, Rufy1, Rundc1, Rxfp4, Sacs, Samd10, Sash1, Scamp2, Sclt1,
Scn2a, Sdf2l1, Sdk2, Sec31a, Sema3a, Sema3d, Sema4b, Serinc4, Serpinb2, Sertad2, Sh3gl1, Shc4, Shox2, Sik2, Six2, Skic3, Skida1, Slc10a6, Slc12a4, Slc23a4, Slc25a25, Slc30a3, Slc30a9, Slc35f5, Slc39a10,
Slc39a13, Slc39a14, Slc39a6, Slc45a4, Slc4a2, Slc5a3, Slc5a6, Slco5a1, Smarca5, Smarce1, Snrpb, Snx1, Snx12, Snx15, Sox9, Sp1, Spata1, Spg11, Spsb4, Sptbn1, Sptlc2, Srpk2, Srr, Ssbp1, St7l,
Steap1, Stk33, Stk35, Stk38, Stk4, Stxbp3, Suco, Tada2a, Taf5, Tars1, Tatdn2, Tbc1d20, Tbc1d8b, Tbce, Tbcel, Tbl1x, Tbxas1, Tcerg1, Tcf12, Tcf4, Tcte2, Tdg, Tecr, Tedc2, Tent4b,
Tesk2, Tg, Tha1, Thrap3, Timm9, Tinf2, Tlcd1, Tle3, Tlr1, Tm9sf4, Tmem106c, Tmem119, Tmem198b, Tmem223, Tmem259, Tmem67, Tmem69, Tmub2, Tnfaip8l2, Tnk2, Tnrc18, Tnrc6a, Tph1, Tprg1l, Tpx2,
Trak2, Tram1l1, Trim11, Trim24, Trmt2b, Tshz1, Tspan9, Ttc17, Ttc32, Tti2, Tulp4, Txnrd1, Uba2, Ufl1, Ugdh, Uhmk1, Unc13b, Uncx, Usp1, Usp12, Usp27x, Usp47, Vcp, Veph1, Vma21,
Vps11, Vwa8, Wac, Washc2, Wdr11, Wdr26, Wdr62, Wdr64, Yars1, Yars2, Ypel4, Zbed3, Zbed6, Zbtb18, Zbtb20, Zbtb35, Zbtb38, Zc3h11a, Zc3h7a, Zcchc8, Zfand5, Zfp207, Zfp281, Zfp3, Zfp354b,
Zfp365, Zfp36l2, Zfp408, Zfp521, Zfp58, Zfp608, Zfp652, Zfp706, Zfp90, Zfp945, Zfp949, Zfyve26, Zkscan5, Zmym4, Zp1
